GO0005814 centriole
Mus musculus, miEAA, miRWalk GO mature

microRNAs (10):
- mmu-miR-26a-5p
- mmu-miR-223-3p
- mmu-miR-136-5p
- mmu-miR-17-5p
- mmu-miR-96-5p
- mmu-miR-541-5p
- mmu-miR-15a-5p
- mmu-miR-7b-5p
- mmu-miR-9-5p
- mmu-miR-181a-5p
